Organism: Arabidopsis thaliana
Source: AGRIS AtRegNet

Confirmed direct targets, PMID 25533953 (4):
ATE2F2, IRX6, KNAT7, PHB

Transcription factor: AT5G61890
